Organism: Mus musculus
Source: TFLink, small- and large-scale evidence

Targets (1143):
1700069L16Rik, 2700049A03Rik, 4930519G04Rik, 4930524J08Rik, 9130213A22Rik, A630001G21Rik, AA474408, Aadat, Aatk, Abca14, Abca15, Abca4, Abcb8, Ablim1, Ablim3, Abr, Abt1, Acacb, Acap3, Acbd4, Ache, Acin1, Acot11, Acvr1c, Adam11,
Adam15, Adam33, Adamts17, Adamtsl5, Adap1, Adcy10, Adgra2, Adgre5, Adprhl1, Adprs, Adra1b, Adra1d, Adra2b, Afap1l2, Afp, Ago2, Agpat3, Ahcyl1, Ahcyl2, Ahrr, Aipl1, Aire, Airim, Akap7, Alcam,
Alg9, Alkbh4, Alkbh7, Alox12e, Alpl, Als2, Amdhd1, Amigo3, Amz2, Anapc7, Angel2, Ankmy2, Ankrd2, Ankrd39, Ankrd44, Ankrd6, Antxr1, Aox3, Ap2s1, Ap5s1, Apmap, Apobec3, App, Arf4, Arhgap18,
Arhgap22, Arhgap26, Arhgap27, Arhgef10l, Arhgef16, Arhgef2, Arl1, Arl4a, Armc6, Armc8, Arrb2, Asb4, Asgr1, Ash2l, Asic5, Asnsd1, Astl, Atad2b, Atf6, Atf7ip, Atg101, Atg13, Atl1, Atn1, Atp11a,
Atp1b3, Atp2b4, Atp2c1, Atp2c2, Atp5f1d, Atp6v1g2, Atp7a, Atp8b2, Atp8b5, Atp9a, Azi2, B3gnt3, B4galnt1, B9d1, Bambi, BB014433, Bcl2l1, Bcl6b, Bdh2, Best1, Bid, Blcap, Bmal1, Bmp1, Brd10,
Brf1, Brpf1, Brsk2, Bscl2, Btbd16, Bzw2, C1qtnf1, C1ra, C1rb, C1rl, C2cd3, C2cd4b, C3, Ca2, Ca5a, Cabin1, Cabp2, Cacna1e, Cacna1s, Cacnb3, Calhm5, Camk1d, Camkk2, Capn8, Carf,
Carmil1, Caskin2, Casp2, Catip, Cbarp, Cblc, Cc2d2a, Ccbe1, Ccdc12, Ccdc124, Ccdc13, Ccdc177, Ccdc192, Ccdc38, Ccdc42, Ccdc83, Ccdc85a, Ccdc88c, Ccin, Ccng2, Ccny, Ccr5, Cd164, Cdc14b, Cdh23,
Cdh24, Cdk18, Cdk5rap3, Cdk9, Cdkn2a, Cebpb, Cebpd, Celsr2, Cemip, Cemip2, Cenpu, Cenpx, Cep135, Cep164, Cep44, Cep63, Cfap100, Cfap157, Cfap46, Cfap54, Cfap97d1, Cgnl1, Chadl, Chd9, Chmp1b2,
Chp1, Chrdl2, Chrm5, Chtop, Ciao3, Ciart, Cic, Cideb, Cilk1, Cimip5, Cirbp, Clcc1, Clcn2, Cldn1, Clec2d, Clec4d, Clec4g, Clip1, Cln5, Clu, Cmah, Cmss1, Cnnm2, Cntfr, Cntn2,
Cntrl, Coa7, Cog1, Cog4, Col1a1, Col23a1, Col26a1, Col6a2, Commd1, Commd7, Comtd1, Coq2, Coq8b, Coro2a, Coro7, Cpeb1, Cpne4, Cpne5, Cpt2, Crbn, Crip1, Cryba2, Crybg1, Crybg2, Cryzl2,
Csgalnact1, Csmd3, Csnk1a1, Csrp1, Cstdc2, Ctc1, Ctdsp1, Ctnna3, Ctnnb1, Ctsr, Ctu2, Cuedc1, Cul9, Cxcl3, Cxcr4, Cyp21a1, Cyp2w1, Cystm1, Czib, D930020B18Rik, Dact3, Dalrd3, Dap3, Dcaf11, Dcbld2,
Dclre1a, Dcst1, Ddah2, Ddias, Ddo, Ddx24, Ddx51, Ddx54, Dennd10, Dgcr6, Dhx30, Dhx32, Dhx57, Dhx8, Diaph1, Dip2b, Dixdc1, Dlgap5, Dnah17, Dnai2, Dnajc13, Dnajc22, Dnm3, Dnmt3b, Dohh,
Dop1b, Dpp6, Dpysl3, Dram1, Drc12, Drd1, Dst, Dtx4, Dus2, Dusp13, Dusp23, Dxo, Eci2, Ect2l, Edn1, Edrf1, Efna1, Ehd2, Eid2, Eid2b, Eif1b, Eif2ak1, Eif2b1, Eif3f, Eif4g2,
Elapor1, Elf3, Elf5, Elmo1, Elob, Emg1, Enc1, Endov, Enho, Epb41l4a, Epb41l4b, Epha1, Ephb1, Ephb3, Ephb6, Erap1, Ercc4, Erich2, Erlin2, Errfi1, Esf1, Esr2, Ess2, Esyt2, Etnk1,
Etv4, Etv5, Eva1c, Exd1, Exoc1, Exosc4, Ezh1, Faap20, Fabp12, Fam171a2, Fam185a, Fam222a, Fam47e, Fancc, Farp1, Faxc, Fbl, Fbxo8, Fcmr, Ferry3, Fgd5, Fgd6, Fgf15, Fhod3, Fimp1,
Fkbp14, Flnb, Flot1, Flt3l, Flvcr1, Fmnl1, Fmnl3, Fmod, Fntb, Focad, Foxs1, Frg1, Frs3, Fryl, Fuca1, Furin, Gabpb1, Gad1, Gadd45b, Gadd45g, Galt, Gap43, Garem1, Garin1a, Gars1,
Gart, Gas2l1, Gas7, Gask1b, Gbf1, Gbp4, Gbp5, Gcc1, Gcnt1, Gda, Gdf5, Gfap, Gfi1b, Ggnbp2, Ggt7, Gh, Ghr, Gimap8, Gins4, Gjc2, Glipr1l1, Glipr2, Glis2, Glra2, Glt6d2,
Gm10964, Gm11042, Gm11175, Gm11444, Gm20390, Gm21981, Gm3086, Gm3336, Gm42688, Gm7168, Gm9936, Gm9978, Gmfg, Gna14, Gnai2, Gnas, Gnaz, Gng7, Gnl3l, Gnptab, Gpaa1, Gpr108, Gpsm1, Gpx8, Gramd1b,
Grep1, Grik4, Grin2b, Grin2c, Grk2, Grk5, Grm8, Grn, Gse1, Gstm1, Gtf2h2, Gtf2h3, Gtf2ird1, Gypa, H4c1, Hapln2, Harbi1, Haus7, Hcar1, Hcrtr1, Hdc, Hectd3, Hgfac, Hhat, Hipk4,
Hivep3, Hnrnpd, Hnrnpm, Hoga1, Hook2, Hoxa7, Hoxc10, Hoxc5, Hsd17b14, Hsd3b7, Hsp90aa1, Htr1a, Icam2, Idh1, Ido2, Idua, Ifngr2, Igsf9, Il20ra, Inafm2, Inka1, Inpp4b, Ints14, Iqcg, Iqsec1,
Irag1, Irak2, Irf7, Iscu, Islr2, Itga4, Itga6, Itga8, Itga9, Itgal, Itih1, Katnal1, Katnbl1, Kcna7, Kcnh1, Kcnj6, Kcnk13, Kcp, Kctd15, Kctd18, Kdm1b, Kdm2b, Kiaa0100, Kif26a, Kifc3,
Kirrel1, Klc2, Klf13, Klhdc9, Kmt2b, Krtcap2, Kyat3, Larp7, Lbh, Lcp1, Lgi4, Lgr6, Lhfpl7, Lig4, Limch1, Lingo1, Lix1, Lmna, Lpin3, Lrfn2, Lrig2, Lrrc15, Lrrc24, Lrrc27, Lrrc3c,
Lrrc66, Lsm11, Lsmem1, Lsr, Ltbp1, Lyzl6, M6pr, Mafb, Magi2, Magohb, Man2a1, Man2b2, Man2c1, Map3k5, Map3k6, Map4k5, Mapkbp1, Marchf11, Mbip, Mc3r, Mc5r, Mcmbp, Mecr, Med12, Med27,
Megf10, Megf8, Mep1b, Mertk, Mettl2, Mettl21a, Mfhas1, Mfn1, Mgat5b, Mink1, Mipol1, Mlf2, Mllt1, Mmp17, Mmp9, Mnd1, Mob3b, Mogat1, Morc1, Mpo, Mrgpre, Mro, Mroh7, Mrpl17, Mrpl33,
Mrpl38, Mrpl39, Mrpl52, Ms4a19, Msantd1, Mterf1a, Mtnr1a, Mttp, Mycl, Mycn, Myg1, Myo18a, Myo1h, Myo7a, Myof, Napa, Nav1, Nbeal2, Nceh1, Ncf4, Nckipsd, Ncmap, Ncoa2, Ndor1, Ndufaf6,
Nectin2, Nedd4l, Nelfa, Nemp2, Nes, Nfkbil1, Nfx1, Nhlrc2, Nifk, Ninj2, Nkain2, Nlgn1, Nlrx1, Nmbr, Nme1, Nme9, Nob1, Noc4l, Nop14, Notum, Npas2, Npc1, Npdc1, Npff, Npl,
Npr1, Nprl3, Npy1r, Nr1i2, Nrxn2, Nsfl1c, Nsg2, Nt5c1a, Ntrk1, Nucks1, Nudt1, Nudt17, Nudt8, Nuf2, Nufip2, Nup133, Nup42, Odad3, Olfm1, Olfml3, Oma1, Or52n4, Otop2, Otos, Otud5,
Ovca2, Pafah2, Pag1, Pak4, Palld, Park7, Parl, Parm1, Parp11, Parp3, Pcdh1, Pcdha12, Pcdhac1, Pcdhb14, Pcdhb16, Pcdhb19, Pcdhb21, Pcdhb22, Pcdhga10, Pcdhga11, Pcdhgb7, Pcgf1, Pcp4, Pcyt2, Pde12,
Pde4d, Pdgfd, Pdgfra, Pdgfrl, Pdhb, Pdk2, Pdlim2, Pdxdc1, Pdzd9, Pear1, Pepf, Pex1, Pex10, Pfkfb3, Pfn4, Pgam5, Phb2, Phf8, Phlda1, Phlpp1, Pias3, Pidd1, Piezo1, Pigz, Pik3r5,
Pink1, Pitpnm1, Pitpnm3, Pklr, Pkn3, Pknox2, Pla2r1, Plcb1, Pld2, Plekha6, Plekhg2, Plk2, Plp2, Plxna1, Plxna2, Plxnb2, Poc1a, Podxl2, Pold1, Polr1f, Polr3gl, Pou2f1, Pou2f2, Ppdpf, Ppip5k1,
Ppm1j, Ppox, Ppp1r12c, Ppp1r14a, Ppp1r37, Ppp1r9a, Ppp2cb, Ppp2r3c, Prcp, Prdm1, Prickle4, Prkag2, Prkcsh, Prkcz, Prlr, Prnd, Prodh2, Prorp, Prr33, Prss36, Prss48, Psen2, Psg16, Psmc3, Psmc4,
Ptpa, Ptpn18, Ptpn22, Ptpre, Ptpru, Pts, Pvr, Pxn, R3hdm1, Rab13, Rab27a, Rab32, Rab37, Rac3, Rad51ap1, Rad51d, Raf1, Rai1, Ramp1, Rapgef1, Rapgef3, Rasd1, Rbak, Rbfox3, Rbis,
Rbm17, Rbm46, Rbm4b, Rbp7, Rbpms, Rcc1, Rcc2, Reep4, Reln, Rgcc, Rgs20, Rgs9, Rhcg, Rhof, Ric8b, Ripor2, Rita1, Rmnd5a, Rmp64, Rnasel, Rnd2, Rnd3, Rnf123, Rnf139, Rnf150,
Rnf166, Rnf19b, Rnf215, Rnf43, Rnf7l, Robo3, Ror1, Ror2, Rpgrip1, Rpl13a, Rpl18a, Rpl7l1, Rpp30, Rprm, Rrp1, Rrp9, Rtca, Rtl9, Rtn2, Rtn4r, Rtn4rl1, Rubcnl, Rufy4, Rusc1, Rwdd3,
Rxfp3, Ryr2, Sack1h, Sag, Samd9l, Sbk2, Scai, Scara5, Scarb2, Scgb1c1, Scn2a, Scn3a, Scnn1g, Sdk2, Sds, Sec11c, Sec14l2, Sec31a, Selenom, Sell, Sema3b, Sema3c, Sema3f, Sema4f, Senp3,
Septin9, Serhl, Setd1a, Setd5, Sfswap, Sft2d1, Sgf29, Sgk1, Sgsm3, Sh3bgrl2, Sh3bp5, Sh3d19, Sh3glb1, Sh3kbp1, Shank3, Sigmar1, Sik2, Ski, Slc12a9, Slc16a11, Slc1a2, Slc22a15, Slc23a2, Slc25a22, Slc25a38,
Slc25a45, Slc29a1, Slc2a1, Slc2a4, Slc35e4, Slc35f1, Slc36a1, Slc38a10, Slc38a8, Slc39a13, Slc52a3, Slc5a8, Slc60a1, Slc60a2b, Slc6a19, Slc6a21, Slc6a8, Slc7a7, Slc9a1, Slco3a1, Slitrk5, Slitrk6, Smagp, Smarca5, Smarcd3,
Smarce1, Smc3, Smg9, Smim11, Smim29, Smim45, Snai1, Snrnp35, Snrpe, Snrpg, Snx14, Snx15, Snx18, Socs1, Socs2, Socs3, Son, Sorcs2, Sox13, Spata20, Spata3, Spc24, Spef2, Sphk1, Spmap2,
Spmip7, Spns1, Spock1, Spry4, Sptan1, Srbd1, Srcin1, Srl, Srsf3, St8sia1, Stag1, Steap1, Stimate, Stk10, Stum, Styk1, Sucla2, Suds3, Sult1d1, Sult6b1, Suox, Syn3, Synj2, Taf1c, Tafa2,
Tank, Tap2, Tbc1d1, Tbc1d9b, Tbl3, Tcerg1l, Tctn1, Tdrd5, Tedc1, Tekt5, Telo2, Tent4b, Tent5b, Tent5d, Tex48, Tfap2c, Tfip11, Tgfb1i1, Tgfb3, Tgif1, Thumpd1, Timcc, Timm22, Timm23, Timm44,
Timm9, Tinf2, Tlcd1, Tle1, Tlr6, Tm4sf5, Tmc8, Tmcc2, Tmem102, Tmem108, Tmem11, Tmem14a, Tmem163, Tmem191, Tmem200a, Tmem220, Tmem242, Tmem259, Tmem270, Tmem33, Tmem40, Tmem42, Tmem82, Tmod2, Tnfaip3,
Tnfaip8l2, Tnfrsf21, Tnni3, Tnnt3, Tns1, Tns3, Tomm5, Top1mt, Tor2a, Tph1, Tph2, Tpm1, Traf5, Trappc3, Trappc3l, Trappc5, Trav3-4, Trav8d-2, Trex1, Trgv7, Trim30b, Trim45, Trim46, Trim69, Trip10,
Trmt1, Trmu, Trp53rkb, Trpc3, Trpm5, Trpm8, Trpv2, Tsc22d1, Tsc22d3, Tsc22d4, Tsen54, Tsga10, Tshr, Ttc19, Ttc24, Ttc39a, Ttll6, Ttpal, Twf1, Txlnb, Txndc5, Txnrd2, Tysnd1, Tyw5, Uba1,
Ube2g2, Ube2l3, Ube2l6, Ube2q1, Ube4a, Ubxn11, Uck1, Ulk1, Unc13b, Unc45a, Uqcc2, Urod, Ush1g, Usp38, Vcan, Vegfa, Vezt, Vma12, Vps13d, Vps18, Vsir, Vta1, Vwf, Wdr1, Wdr38,
Wdr41, Wdr83, Whr1, Wif1, Wnt11, Wnt7a, Xndc1, Xtbd1, Yars1, Yars2, Yipf6, Yjefn3, Yju2b, Ypel1, Ywhae, Zc3h14, Zc3h6, Zcwpw1, Zdhhc1, Zfat, Zfp1004, Zfp143, Zfp345, Zfp51, Zfp54,
Zfp607b, Zfp638, Zfp663, Zfp692, Zfp74, Zfp746, Zfp764, Zfp800, Zfp868, Zfp949, Zfpm1, Zfyve27, Zim1, Zng1, Znrf1, Zpbp2, Zyx, Zzz3

Transcription factor: Zc3h11a (zinc finger CCCH type containing 11A)
